Organism: Homo sapiens
Source: GenCC gene-disease validity submissions

Genes (1):
- ORC1 (origin recognition complex subunit 1): strong (autosomal recessive, Ambry Genetics); strong (autosomal recessive, Labcorp Genetics (formerly Invitae)) PMID:121412 PMID:21358632; definitive (autosomal recessive, G2P) PMID:21358633; strong (autosomal recessive, PanelApp Australia) PMID:21358631 PMID:21358632

Disease: Meier-Gorlin syndrome 1
Identifier: MONDO:0009143
